Gene set: BREAST CANCER (ESTROGEN-RECEPTOR NEG)
Species: Homo sapiens
Database: Enrichr library GWAS Catalog 2025
Set type: genes mapped to variants associated with a trait
Resource: https://www.ebi.ac.uk/gwas

Genes (27):
- FTO (FTO alpha-ketoglutarate dependent dioxygenase)
- PTHLH (parathyroid hormone like hormone)
- ESR1 (estrogen receptor 1)
- NDUFB3 (NADH:ubiquinone oxidoreductase subunit B3)
- L3MBTL3 (L3MBTL histone methyl-lysine binding protein 3)
- BABAM1 (BRISC and BRCA1 A complex member 1)
- POGLUT3 (protein O-glucosyltransferase 3)
- TNFSF10 (TNF superfamily member 10)
- LGR6 (leucine rich repeat containing G protein-coupled receptor 6)
- ANKLE1 (ankyrin repeat and LEM domain containing 1)
- ADCY9 (adenylate cyclase 9)
- ZNF365 (zinc finger protein 365)
- WDR43 (WD repeat domain 43)
- TOX3 (TOX high mobility group box family member 3)
- TERT (telomerase reverse transcriptase)
- LSP1 (lymphocyte specific protein 1)
- MDM4 (MDM4 regulator of p53)
- CDH2 (cadherin 2)
- KLF5 (KLF transcription factor 5)
- PPIL3 (peptidylprolyl isomerase like 3)
- CLK1 (CDC like kinase 1)
- KLF12 (KLF transcription factor 12)
- HYCC2 (hyccin PI4KA lipid kinase complex subunit 2)
- ANXA13 (annexin A13)
- PEX14 (peroxisomal biogenesis factor 14)
- CCNE1 (cyclin E1)
- INHBB (inhibin subunit beta B)
